microRNA set: GO0045926 negative regulation of growth
Species: Mus musculus
Database: miEAA, miRWalk GO mature

microRNAs (1):
- mmu-miR-29b-3p
